Disease: plaque-form urticaria pigmentosa
Species: Homo sapiens
Database: GenCC gene-disease validity submissions
Identifier: MONDO:0015555

Genes (1):
- KIT (KIT proto-oncogene, receptor tyrosine kinase): supportive (autosomal dominant, Orphanet) PMID:11505412
